Compound: LEVOSULPIRIDE
Species: Homo sapiens
Database: Probes & Drugs

Targets (18):
- ADRA1A (adrenoceptor alpha 1A): biochemical pActivity 4.82
- ADRA1B (adrenoceptor alpha 1B): biochemical pActivity 4.82
- ADRA1D (adrenoceptor alpha 1D): biochemical pActivity 4.82
- CYP1A2 (cytochrome P450 family 1 subfamily A member 2): biochemical pActivity 4.5
- CYP2D6 (cytochrome P450 family 2 subfamily D member 6 (gene/pseudogene)): biochemical pActivity 4.6
- DRD1 (dopamine receptor D1): biochemical pActivity 4.92
- DRD2 (dopamine receptor D2): antagonist; biochemical pActivity 7.14; cellular pActivity 7.1; drug target
- DRD3 (dopamine receptor D3): antagonist; biochemical pActivity 7.19; cellular pActivity 7.06
- DRD4 (dopamine receptor D4): antagonist; biochemical pActivity 6.71; cellular pActivity 5.68
- DRD5 (dopamine receptor D5): biochemical pActivity 6.68
- HTR2A (5-hydroxytryptamine receptor 2A): biochemical pActivity 4.57
- HTR2B (5-hydroxytryptamine receptor 2B): biochemical pActivity 4.57
- HTR2C (5-hydroxytryptamine receptor 2C): biochemical pActivity 4.57
- HTR4 (5-hydroxytryptamine receptor 4): agonist; drug target
- LMNA (lamin A/C): biochemical pActivity 8.66
- MPO (myeloperoxidase): biochemical pActivity 5.12
- RORC (RAR related orphan receptor C): biochemical pActivity 4.45
- TSHR (thyroid stimulating hormone receptor): biochemical pActivity 4.8
